Phenotype: Malignant neoplasm of the central nervous system
Species: Homo sapiens
Database: Human Phenotype Ontology gene annotations
Description: An abnormal growth of cells within the brain or spinal cord that exhibits aggressive behavior, rapid cellular proliferation, and the capacity to invade surrounding healthy neural tissue.
Identifier: HP:0100836
Synonyms: Malignant neoplasm of the CNS
Parent terms: is a Neoplasm of the central nervous system
Child terms with annotated genes: Medulloblastoma (19); Neuroblastic tumor (62); Glioma (48); Choroid plexus carcinoma (5)

Genes with this phenotype in their diseases (1):
- SMARCB1 (SWI/SNF related BAF chromatin remodeling complex subunit B1): Atypical teratoid rhabdoid tumor (ORPHA:99966, very frequent)

Further genes annotated to more specific terms (97):
ALK APC APC2 ASCL1 ASXL1 ATM BDNF BMPR1A BORCS8 BRAF BRCA2 BRD4 CASZ1 CCM2 CDKN1B CDKN2A CDKN2B CHEK2 CTNNB1 DICER1 EDN3 ELP1 EPCAM ERBB2 FGFR1
GABRD GDNF GPC3 GPC4 GPR161 HACE1 HSPG2 IDH1 IDH2 IFNG KCNAB2 KEAP1 KIF1B KRAS KRIT1 LBX1 LIN28B LMO1 LUZP1 MAPRE2 MDM2 MEN1 MLH1 MMP23B MSH2
MSH3 MSH6 MUTYH MYCN MYO1H NBN NF1 NF2 NPAT NSD1 NUTM1 PALB2 PDCD10 PDPN PHOX2B PIK3CA PMS1 PMS2 POLD1 POLE PRDM16 PRKCZ PTCH1 PTCH2 PTEN
PTPN11 RAF1 RERE RET RPS20 RUNX1 SDHB SEMA4A SETBP1 SKI SMO SPEN SPRED1 SUFU TGFBR2 TP53 TSC1 TSC2 TUBB UBE4B YY1 ZFTA
